Organism: Rattus norvegicus
Source: Rat Genome Database disease ontology annotations
Evidence codes: ISO sequence orthology

Genes annotated directly (2):
- Eif2a (eukaryotic translation initiation factor 2A): ISO from ClinVar PMID:25741868
- Eif2ak2 (eukaryotic translation initiation factor 2-alpha kinase 2): ISO from OMIM; ISO from ClinVar PMID:25741868

Disease: dystonia 33
A dystonia characterized by a neurologic disorder with onset of focal or generalized dystonia in the first decades of life (from early childhood to adolescence) that has material basis in heterozygous mutation in the EIF2AK2 gene on chromosome 2p22.
Identifier: DOID:0060940
Synonyms: DYT33
Parent terms: is a autosomal dominant disease; is a autosomal recessive disease; is a dystonia
